INTS11 (integrator complex subunit 11) (part 2 of 10)
Homo sapiens, GTRD 20.06

Method: at least one ChIP-seq meta-cluster of the factor in the promoter, -1000 to +100 bp from the transcription start site

Bound genes, continued:
UBE2QL1, CELF5, UBXN11, ABCC11, AC127024.2, ENSG00000227486, ENSG00000214369, ENSG00000236352, LIMD1, SLC45A2, EDAR, ENSG00000229299, ADAR, ENSG00000215447, ENSG00000215124, ENSG00000265041, AC241644.3, CYB561D1, ENSG00000215102, FXYD1, ADGRA3, ADCY6, DOT1L-AS1, CDIPT, TSKU,
C4orf54, KTN1-AS1, PYM1, PHLDB1, FAM89A, ADCY5, GS1-24F4.2, PLEKHO2, ENSG00000234983, RNF4, RBM8A, AL022315.1, INO80, MRFAP1, TMIE, AC002465.1, RASGEF1B, CTSW, CHAF1A, AL611929.1, ENSG00000261431, AC073957.1, LINC02870, RPLP0P10, RPL13P5,
LTA4H, MARCHF3, SEC31A, RNU6-608P, ENSG00000136315, ARMCX4, SDHAP1, NME3, SUPT20HL2, SSBP4, ENSG00000232799, MIR4252, DYM, AL450306.1, LOC124901037, MKRN3, C12orf42, NIT1, TMEM106A, ZBTB48, GTPBP3, RPS6KA4, P3R3URF-PIK3R3, DDX11, NUP210,
DNAJA2-DT, XK, TYMSP2, FAM237B, TTC4, RPL26P5, ITGB7, PHOSPHO2, ENSG00000240132, R3HCC1L, FLYWCH1-AS1, FYN, AL162311.3, MSL1, MIR5787, ENSG00000213857, NKX3-1, ADAMTS7P1, LPIN1, GPR78, RDM1P2, SRSF7, SNORD19C, CALN1, ATP6V1F,
CLEC4A, ADAM15, EXPH5, ENSG00000263585, ZIC2, SELL, ENSG00000266718, ANKS6, SORT1, UBR2, MAPK11, TPTE2-AS1, PLA2G4F, IFIT1, ENSG00000275785, UQCC6, TRAPPC3L, EPCAM, ZNF747-DT, CCDC59, MPP2, TMT1A, ENSG00000233918, ENSG00000280254, TMEM45B,
LPO, LINC01140, PRKAB1, TNFRSF21, LINC02280, CLEC4M, GNAZ, NAA35, TRIP13, RPL13, EPHB1, ENSG00000280446, POU5F2, SMOC2, SRP14-DT, LOXL2, AP001476.1, AC243829.1, PARS2, AC009102.2, ZNF761, MRGBP, NR2F1, PTGS2, MORF4L2,
IGLL3P, EIF5B, PARP15, ENSG00000269307, ENSG00000259099, B3GALT5-AS1, ENSG00000253799, FGF13, SLC49A4, PRODH2, WDR5, UGDH-AS1, ANKRD30BL, ENSG00000279742, RNF7, TRMT112P2, ENSG00000260352, DIO2, ENSG00000231827, RNU4-27P, STS, ZKSCAN8, ENSG00000214973, ENSG00000229107, MIR6739,
INHA, APOLD1, ENSG00000279065, STK40, MIR4531, ABCD1, NHLRC1, ENSG00000261471, ENSG00000227379, LINC01516, GML, ZFYVE27, POLR1G, HDAC11, SOX9, CTBS, SLC6A20, PPIEL, HBA1, ITGAV, ENSG00000250684, COG7, ENSG00000258665, BEX1, LINC02706,
PAQR7, SLC39A8, ENSG00000227113, GPR101, EPHA2, FAM20C, TMEM259, HELZ, GCSAML, AC069185.1, PRICKLE2-AS3, HSPBAP1, KRTAP5-11, RNF26, FAM111A, MKNK2, CDC42SE1, ENSG00000254678, ENSG00000257897, SEPTIN7P1, BLMH, ENSG00000276087, ADH5, REXO1, MIR378A,
ZNF655, LINC01121, TMX1, RNF217, TAPBPL, PARD6G-AS1, MIR181B2, MIR3065, AL358334.3, LKAAEAR1, SPATA16, NKTR, ARL14EPL, SLC22A5, SLC35E2B, AC010198.1, MND1, CXXC5, PUDP, AJ239328.1, ARHGEF19, BORCS7, PANK1-AS1, KIF22, RPS6KL1,
LINC01833, KRTCAP2, SNORD116-6, COMMD2, SETD1B, MYO18B, AL031587.4, POLR2J, MAPRE1, SGMS2, MRGPRX1, SCARNA7, AC099541.1, FZR1, LINC01726, ENSG00000255280, AC079834.2, MAGED1, AC015922.3, DBX1, ENSG00000171570, HNRNPLL, DGCR8, TOR1AIP2, ENSG00000214559,
BEND7, ETV5-AS1, ENSG00000267733, ENSG00000258077, PDXP, RNA5SP513, ENSG00000277941, ENSG00000283479, ENSG00000228067, SLC25A11, MRPS7, AC134312.4, CFAP77, GALK1, MIR320B1, HEXIM2-AS2, OLMALINC, RNU6-1004P, ENSG00000275121, LOC100421330, AL391069.3, SLK, VPS36, KRT18P7, ZNF189,
ENSG00000280367, HLA-J, CC2D2A, AL158163.2, FAM111B, CACNG7, TMEM237, ENSG00000229048, CNST, ERGIC2, AOPEP, DISC1, PLA2G1B, A1BG-AS1, DEGS1, H4C2, HRH1, NCOA2, RPGRIP1L, FBN1, AC145285.3, SWAP70, ENSG00000257767, TANC1, AC005256.1,
PPT2, AC099398.1, ACCS, HEXIM2, ENSG00000218048, AP3S1, SNX9, PTPDC1, ENSG00000224448, AC138466.3, ENSG00000235549, TEKT3, SLC25A34, MIR212, HAS2-AS1, SCGB1D2, SCAP, ENSG00000267287, ZNF451, ENSG00000256514, CES5A, CWC22, DHRS12, LINC02454, TBC1D3P5,
PLIN5, SLC10A5, AC026469.1, RNU1-14P, AC011498.1, SLC6A12-AS1, MTPAP, DUOXA1, MIR425, SPDYC, FOXB1, TRBJ2-6, ENSG00000254966, PDLIM7, CLMN, NOVA1-DT, CHTF18, RAVER1, GPR3, ENSG00000264970, AP1G1, SBF2-AS1, LGI4, ENSG00000272921, HIVEP1,
LINC00869, LIN7A, FDX2, ALDH3B2, FREM3, ENSG00000185168, KIAA0930, AC124057.1, LSM8, PHOSPHO1, SAP30L, AC018761.4, MIRLET7IHG, GPN2, TCL1A, TRAP1, VWF, SH2D1A, TRIM29, AC069287.2, AC022509.3, KHDRBS3, LINC00658, ENSG00000230415, CHUK,
RUVBL1-AS1, PHLPP1, MROH5, ENSG00000255432, UCA1, H3-4, MESP1, SKI, MIR4634, CA10, ENSG00000263219, NHLRC3, ENSG00000255292, DPPA4, RPL21P122, PIK3R1, ENSG00000213543, HIGD2B, MT-TN, CFAP61, CASK, UCP1, BHLHE23, CHKB-DT, POU5F1,
LINC00885, PNLDC1, ZNF589, AC121338.1, SNRPD1, PEX11B, LOC124900364, ATP6V1FP1, SIX1, OTOAP1, ENSG00000188460, AC008147.2, AC131157.1, MYADML, SUPT6H, MIR8083, PHAF1, APOM, AHNAK, EMX2, OSBPL5, CASP6, PIGC, PRDM12, FGFR1OP2,
IMMP1L, ITGB8-AS1, P4HA2-AS1, OGA, TMEM216, TRIOBP, ARF4, METTL4, SNORA71D, ENSG00000267640, HOTAIRM1, DUSP6, RPS2P31, CCDC106, ENSG00000226405, ENSG00000227370, DIS3, ENSG00000228265, PPIAP56, SMCO2, ASPA, ABLIM1, MEGF11, B3GNT2, ENSG00000232057,
CNBP, HNF1A, ENSG00000277502, SPTBN2, LINC02114, GATA3, RAI1, SMAD6, GABPB1, LINC01234, BUD13, SKAP2, FBXO28, IGHJ1P, LINC01413, ZBTB42, RAB27B, AL034374.1, CMC2, MED16, FANCM, MRPS2, FAM171B, HNF4A, AC011481.1,
ENSG00000276609, NPR2, MAL2-AS1, ENSG00000232354, LINC02907, NENF, RPL7A, MPLKIP, PPIAP44, TSEN54, SLC51B, TMPRSS6, NT5C1B, TMEM47, CMTM2, SGTB, AP002807.1, VEGFB, PAEPP1, DIRC3, POU4F2, TRMT10A, SPESP1, HHATL-AS1, ENSG00000278952,
FRG1FP, TMEFF2, TTC36-AS1, ID2-AS1, AL355001.2, PPP4C, TSSC4, ENSG00000248538, ENSG00000246263, SRRM5, AC109462.3, VPS13A-AS1, NANOG, TEAD2, CREM, NBN, ENSG00000250432, AP1B1, AC130343.2, ENSG00000225259, POLD2, RNF114, NMNAT2, ENSG00000260877, ENSG00000230690,
AC007405.2, SFXN1, NFATC2, AC145207.2, SAR1A, PPP4R3A, ENSG00000273297, BMP6, ENSG00000280233, GGT6, ENSG00000253798, MEIS1, ENSG00000224920, ZC2HC1A, NACA, CHURC1-FNTB, ABITRAM, FAM171A2, ENSG00000219700, RPUSD4, ANKRD36B, AC012640.3, CYBC1, RHPN2, TNR,
ZNF592, NCALD, ZC3H14, AC025265.3, RAB27A, ENSG00000213904, CETN3-AS1, RN7SKP252, CHPF2, FTH1, MTND2P7, GBP1, AC010980.1, HAUS3, ATP6V1E1, MAPK3, LOC100128610, ARMH1, PRR23A, AL360012.1, ENSG00000265460, RPL36A, DNAJC3-DT, SCN1B, ENSG00000282988,
MRPL4, PIGT, EEF2K, PLEKHA6, MRGPRE, ENSG00000213277, PICART1, STAMBPL1, MSL3P1, AL354919.2, DGKG, AC138028.3, KIAA0232, AL389885.1, TRGV1, SPAG7, EEF1B2, BPNT2, AC048344.4, HOTAIR, PRF1, LOC100507053, SYN1, ZNF248, GUCA1A,
FSD1L, AC084018.2, VEZF1, ENSG00000237920, ENSG00000235009, VASH1, PIWIL4-AS1, IL20RA, LOC102723971, AP000781.1, HSF2, GPN3, TMEM201, ENSG00000231933, PTPN6, NME4, ENSG00000213076, BEND5, LOC105377858, SVBP, DACH1, YBX2, NIBAN2, ENSG00000266153, LINC02662,
MED26, SPATA1, ASZ1, ZNF282, ENSG00000283257, SPAG5, ENSG00000271192, YTHDF3P1, ENSG00000259738, TARBP1, SAMMSON, TEX10, FEM1A, ARHGAP20, MT-ND4, PPM1F, LINC00862, MTBP, ENSG00000255270, AC006026.3, BATF3, OVAAL, MTG1, LINC01876, KLK8,
AC103702.1, ATG9B, PPL, OXR1, ENSG00000280277, ENSG00000216285, LOC102724434, C2CD4A, YPEL3-DT, PRELID1, FUT3, VKORC1, ENSG00000218976, SYF2, ZNF107, UBA6-DT, ENSG00000280242, PPP1R13L, LETM1P1, AMER3, INPPL1, USP30, RGS17, TAC1, SPATS1,
AL445237.1, IGLL1, AMMECR1L, MYZAP, ENSG00000225046, ENSG00000273596, TXN, KDM1A, SLC16A10, AC027088.1, ENSG00000268784, RPL8, MYCBP2, ELF3, ENSG00000224232, RRAD, ENSG00000248590, ASXL3, CCNJL, C11orf91, SNRNP70, COPB2-DT, ENSG00000279487, NTRK3, LRP10,
ENSG00000279569, CNTLN, BOD1L1, LINC01684, ENSG00000253697, DPY30, PDE4DIPP6, HSPA1A, KRT8P9, SHMT2, TMEM254, JMJD4, PCTP, AC093865.1, CDH24, AMZ2, RPS5P5, CACNA1B-AS2, LOC105377730, SLC16A12, UBE2Q2P13, ENSG00000226036, CDK6, ENSG00000239455, HSPE1-MOB4,
RPL32P22, BARHL1, SELENOT, AC008735.1, CORO6, UBE2Q2P1, ERG, Vault, ENSG00000243974, ENSG00000282278, ZNF561, PIGV, SMR3B, CCDC136, ENSG00000237025, ENSG00000259217, MIR1915HG, SPAG17, TFAP4, PRKD2, FOXH1, IGLV3-16, MEMO1, LNPK, CSMD3,
LINC00494, ENSG00000282206, ENSG00000235045, H2BC6, AC007384.1, RPL21P123, DDT, RPL27P3, ENSG00000278020, LRTM3, AC012574.1, CCND3P1, TERLR1, PPID, ANO10, ENSG00000256098, CBFA2T2, AC069213.1, RNU6-7, MVB12B, AC005703.2, ACSF3, TTC32, RPL9, RHBDL2,
IFI30, ADCY6-DT, EMC7, FILNC1, OBSL1, MPV17L, SCAMP3, SLC33A2, ENSG00000233028, FAXC, ENSG00000273189, ARMCX6, ENSG00000219993, ENSG00000254780, TMEM121, GBGT1, LINC01501, KLK7, MRPS30, PRTN3, PARD6G, IMMP2L, PAX8-AS1, AL731577.2, LOC105375781,
SIX2, KLHL22, GRIFIN, FCSK, AC025257.1, NECAB2, LCK, FLVCR2-AS1, ENSG00000233491, ENSG00000277460, ENSG00000256861, RND3, METTL3, GPR84, MIR6797, CEACAM19, ECEL1P2, PLP1, HIBADH, TSHZ3, PRKRIP1, IL12A-AS1, LIN7C, CNOT12, AC009148.1,
ADAM29, CDH13-AS2, AJAP1, EPHX1, DRGX, ATP1A1, CHD4, AC025283.2, ACTN1-DT, TRAPPC8, SKP1, MYH16, MARCHF10, ARPP19, ZNF460-AS1, PKD1L2, MIR3187, FGFRL1, TARBP2, ENSG00000256164, ENSG00000224897, CHMP7, ENSG00000264589, PTPRE, MPST,
HIGD1B, ACAD10, NFATC1, RPL3, LOC100128993, KMT2C, JUND, SLC35A1, MEN1, ENSG00000259318, LOC100421259, MYO5B, ENGASE, FAM185A, IGSF22, DYNC2I1, VRK1, CKAP5, POT1, NSD3, ENSG00000244300, RBM27-POU4F3, PIP4P1, LOC101928266, LRRC37A17P,
RAET1L, RABAC1, AK3, COA5, HGFAC, MIR3934, ENSG00000259363, GOLPH3L, ZNF160, ENSG00000280270, ZNF420, AIFM3, H3Y1, TRMT2B, GRWD1, KBTBD12, SLC32A1, BLVRB, KCNN3, AC009487.3, LINC00937, AC007100.1, PPP1R3E, IL1RAP, LINC02205,
TYMSP1, ZHX3, MEIOSIN, ESYT2, LRP4-AS1, RNU2-4P, ENSG00000258674, CCDC191, PGRMC1, MCM8, MISFA, PIP4K2C, CFAP251, C12orf56, NAP1L1, ENSG00000231467, AC084125.1, CYB561, U73169.1, TACR2, ZDHHC16, MIR455, ENSG00000268575, CRY2, LRRC10B,
DIAPH3-AS1, PABPC1L, ARRDC1, PBDC1, POLR2E, ITPK1, AZIN1, SMAP2, SLC13A3, HTR7, FASTKD4, AC005224.1, RNA5SP97, CALML5, LOC124900609, LINC00347, ENSG00000239828, AC008897.3, ENSG00000253395, TPSG1, SEC62, UFM1, IGDCC4, IRF8, ENSG00000229331,
VAPB, ENSG00000226020, RPS29P10, TFB2M, RNU4-2, WIPI1, ENSG00000216676, ENSG00000254883, TSLIG2, ZBTB45, AC079949.1, TMSB10, NDUFV2, CKS2, ENSG00000259996, ENSG00000257657, LOC124900339, AF213884.3, ENSG00000261759, AC009107.1, RAB11FIP5, PON1, PPP1R8, CYP11B1, ENSG00000271576,
ENSG00000226068, SLC40A1, CDH3, ALOX15B, RNU6-220P, DLGAP1-AS6, ATP6V0E2-AS1, LINC00554, GCDH, SMOX, STAM, ROBO3, IL6ST-DT, DOCK9, MIR3671, AC023669.1, ENSG00000242992, KBTBD11-AS1, ENSG00000261197, STARD13, LYSMD3, ADGRG6, ATG7, TFAP2D, MLKL,
ENSG00000202344, ENSG00000255958, BLVRA, C1GALT1C1, WAPL-DT, ENSG00000213197, AC093283.1, PRRT3-AS1, ENSG00000226200, CACUL1, LMF2, CHD3, FAM157D, RACK1P2, XPNPEP3, AC109479.3, ENSG00000245281, ADGRV1, NCK1, LHX3, IGHJ1, RNU6-1282P, SERPINB6, ZBTB24, ENSG00000255441,
MSRB3, NFKB1, NKAIN4, ENSG00000218748, ARHGAP10, PRKG2, DMRTA1, ENSG00000225513, WDR35-DT, ENSG00000271525, BTBD6, ZNF688, PKNOX2, PHF1, ARID5B, NOTCH2, TBX2, GRK3-AS1, INTS2, H3C4, TMEM200C, UBAP2, ZNF791, CEP128, SYNE1-AS1,
DUSP13B, PPP1R35, UNC45A, ENSG00000272663, HMGXB3, ACSL5, STING1, ODF2L, TDRD6-AS1, NR0B1, FRMD3, STIP1, ENSG00000224043, MIR4289, COQ8B, IKZF3, RRN3P1, RNF19B, FMNL3, LAMTOR5, HNRNPH1, PAFAH1B3, CIDEC, SNRNP40, ENSG00000283162,
MIR1470, ERICH4, ENSG00000253954, ENSG00000260584, SMC5, BUD31, FAF1, CCDC184, PNPT1, RN7SL507P, NUDT15, RPL8P4, DNAI4, AP002815.1, ENSG00000279785, TRIM60, WDR43, PGM2L1, ENSG00000226040, AC009229.1, ENSG00000253653, RNU6-128P, PIP5KL1, MAP3K4, VTI1B,
WNT3, MIR6893, RBM15-AS1, EFCAB14, SCAF8, EAPP, RBM22P12, CDPF1, ENSG00000249129, CUL4B, ENSG00000260521, AC106820.3, ENSG00000213078, ZNF333, PDP1, ITPR2, RPA1, MTERF1, ENSG00000229785, APOL4, AL110504.1, PYCARD-AS1, RAB8A, PIP4K2B, LINC01778,
RALGPS1, ENSG00000186448, RNA5SP324, HAPLN4, HNRNPL, LHX1, GBX2, ENSG00000263107, MYO19, LMAN1L, PLPPR2, AC132872.1, CWC27, AL160396.1, ENSG00000250349, ENSG00000233664, ENSG00000279289, ACVR2A, LINC02936, SNHG32, MIR4755, MIR8071-1, RHBDF1, ENSG00000188185, RBM4,
PRSS21, MRC2, TMEM229A, CCDC175, CHMP4C, AC008750.4, BLTP2, ENSG00000233487, RN7SL828P, CERCAM, GFY, AC007292.2, MPND, LINC02361, MIR4525, KRT23, PDE2A, NAA50, PLPP6, AC100778.1, P3H4, C8orf82, LZTS2, RNU6-1009P, AL139807.1,
CCDC124, ENSG00000239539, DOCK10, PRSS23, MOB3A, MRPS15P1, SAP18P3, RNU6-952P, ZNF277-AS1, M6PR, ENSG00000217314, GSTK1, FAM9C, FAM78A, SSBP2, SUCLG1, ENSG00000255983, SRPK2, PLBD1-AS1, PBX1, ENSG00000280338, STC2, AC005562.1, KLHL2, TERC,
NOL7, TMEM204, NLK, AP001469.3, ENSG00000132832, SNORD53, ENSG00000232987, SLFNL1, VPS33B, MIR200A, ASAP3, LENG8-AS1, SMG6, BPIFB1, CELA3B, LOC124900376, G3BP2, ENSG00000230695, ENSG00000267199, ZFP42, ARL4C, AKT1, ENSG00000235911, MIR6089, SLC22A17,
NEURL2, OSGIN1, LRRC61, ENSG00000259354, H3P32, AC106795.3, POU2F1, ZHX2, ENSG00000276722, SV2B, ENSG00000259843, SIDT2, PKP2, AC113398.2, KCNC1, AL137779.1, AC022007.1, ENSG00000228703, BPHL, RPL10A, TRMU, NOB1, MCOLN1, H2AX, LINC01483,
CAMK2N2, KRT18P23, ENSG00000267322, MIR181D, AC025442.1, LOC100422418, EHBP1, ENSG00000240244, ACVR1B, CDKN3, PRPF31, ZNF350, AFMID, MIOS, GATB, RIMKLA, ODC1, LINC02643, AK6, ENSG00000258012, GNG7, NEK4P2, WFDC10A, R3HDM1, ERP29,
OMP, FAM157A, AC017083.1, KRT17, TRAK2, KHSRP, UGDH, ITPRIPL2, CTBP1-DT, AC107905.1, GUCA2A, ENSG00000260031, ZBTB7C, AP003717.1, ENSG00000215905, RHOT2, MPDZ, RACK1, PIK3AP1, MMEL1, IL18R1, MFSD12, IL1A, TTC19, ZDHHC6,
ENSG00000238221, CIMAP3, TERT, GADL1, IGF1R, BCAR3, ENSG00000249846, RNF126, ABHD17B, KCNJ2, ADO, SNORD117, SIRT2, ENSG00000203395, MTHFSD, C6orf120, MDGA1, AC135050.3, ACOX1, CDH8, ATP6V1B2, GIPR, ENSG00000248568, RFESD, RSPH10B2,
JUNB, MED14, ENSG00000279233, AC067750.1, SIRPA, DAD1, RTP1, WDR46, EEF2, LIPJ, ZNF395, CCM2, B4GALT5, DDAH1, NUPR2, BTBD3-AS1, ENSG00000258999, ENSG00000270993, HOXB-AS1, TMT1B, MIER2, ENSG00000262587, MPHOSPH9, CCDC162P, LRRC58,
TRAPPC3, GPR162, HLTF-AS1, IL22RA2, FKBP15, CAP1P2, ANKRD20A8P, RNU6-989P, ENSG00000218586, TVP23B, TRMT1P1, MRPL3, PRRT2, MIR3185, ZNF37A, BRCC3, CYP11A1, ZNF219, SLC4A10, RNU6-1301P, GLUD1, ENSG00000259353, CRYGN, OARD1, MIR6500,
EFR3A, ENSG00000259572, ENSG00000230306, RBSN, GRM4, SPAST, YAP1-DT, ENSG00000271365, SHISAL2B, MOV10, SCNN1G, MROH7, ENSG00000250344, RNU6-416P, CIDEB, RPS7P11, MIATNB, SYNPO2L-AS1, UBE2E3, CALM3, PIBF1, PLPPR1, THAP2, ENSG00000271380, AC005906.2,
CHPT1, KHDRBS1, ENSG00000238220, UNC93B5, ENSG00000215477, DDX39B-AS1, LOC100128833, TIGD1, ENSG00000273047, NDUFB8P1, LY6G6D, FOXA3, MARK2P5, ALDH1B1, SHISA5, VPS4A, TBL2, TFAP2C, CCNP, TANC2, TMEM54, ENSG00000249307, TRIM44, ZWILCH, RN7SL3,
AL138966.2, ENSG00000260549, RASSF2, AMIGO1, RPL10AP6, AL139120.1, KNSTRN, LOC101928924, FBXO34, AC140118.1, ENSG00000256108, LSM12, ZNF280B, AL356652.1, ENSG00000221990, H2AZ1, EPS8L3, OR10H2, RAI1-AS1, RNU6-24P, BAIAP2L2, ENSG00000248092, LINC00609, SLC25A43, LINC00466,
GLMP, FAM21EP, LUADT1, PPP1R3B-AS1, AC022784.6, ENSG00000259984, AC023509.3, ERLIN1, ENSG00000256276, ENSG00000258655, TEX14BP, AC127024.3, TOM1, ARRDC4, RPS13P4, TRAPPC2, ENSG00000251604, TAF12, PPP2R5C, ARHGEF7, EXOSC6, CD19, PGM2, PROSER3, CCDC74BP1,
FXNP2, AC104129.1, CLEC16A, GOT1-DT, ZBTB21, PIGW, PDCD6IPP1, PPFIA3, RNF216P1, ENSG00000229486, ZNF841, CYP17A1, RN7SL335P, SH2B1, ENSG00000273341, RMND1, IGIP, HSD17B7P2, LINC01322, CHAC1, EFHD2, CNTD1, MAP3K7CL, TOMM22, ENSG00000275515,
NAA40, CAGE1, RFPL2, ZNF845, RPS10P1, MIR1273C, ENSG00000259929, AC117383.1, ZNF683, LOC124900380, LINC03053, ENSG00000260475, ENSG00000246334, GEM, SMIM24, MED9, RAB40AL, CALCP, OST4, SHE, RBMXL1, SPIRE2, MIR6720, LNCMB1, ORMDL2,
ENSG00000226553, SDCBP2, AC023469.2, CEP164P1, ENSG00000279326, CTB-30L5.1, LUC7L3, SSU72, PROSER2-AS1, LAT, PPT1, AC004882.2, HR, RHOXF1-AS1, STX11, LINC02693, SEC22B, PSMD10, PYURF, BMAL2, L3MBTL1, MT-TS1, HOXA9, ENSG00000266117, CSE1L-DT,
CSTF3-DT, DND1, TBCB, RN7SKP8, MTND1P34, TNIP1, ENSG00000237493, CEACAM7, ATP5F1A, LINC02831, DCAF8, ATG4D, FBLN5, HIVEP2, RNU6-313P, RAB20, PGGHG, CTSH, USP1, ENSG00000231395, RRM2B, RPS6KB2, AL645939.4, EIF3EP2, TBX10,
AC011731.1, CPSF4, CTDSP1, AGXT, NCBP2L, ENSG00000258325, LINC02817, NELFB, ENSG00000259700, AC023347.1, ENSG00000263345, ENSG00000257531, GAL3ST3, CATSPERG, ACAN, ENSG00000260404, ELOA-AS1, LMLN, AKAP6, PHACTR3-AS1, NAT1, RN7SKP223, NEBL, ZNF280D, PTBP2,
FAM88B, CYP2U1-AS1, ENSG00000278987, SKOR1-AS1, CSRNP2, PTPRC, ENSG00000258689, LINC02366, TASOR, RPS15AP24, MIR132, TAGLN, DDIT4-AS1, ENSG00000224713, ENSG00000283602, ENSG00000269646, GFRA1, ENSG00000259677, CYB561A3, MAN2A2, AC073912.2, TENT4A, ATAD2B, MIR6779, AC007193.1,
P2RY11, AC004801.5, SPATA20, RHBDD2, HM13, PTGER4, ENSG00000283515, ACSS2, DOCK1, KCNIP3, DESI2, ACE2, CAMKK2, TRIM26, LINC03133, IRS2, MTM1, ENSG00000241043, WASHC2C, CHILL1, LRRC71, USP22, NTHL1, SLC7A11, RNA5SP146,
ERAS, PRM3, ENTR1, NAV2, QTMAN, AL732292.2, FOSB, TOR3A, SAPCD2, CCDC137P1, AC114488.3, CLDN19, ENSG00000280050, ENSG00000270872, SIAH1, DBN1, RLN3, LINC02256, ZNHIT3, TRIM11, MIR7848, ARID2, ENSG00000279859, LOC390332, AGT,
NTM, TMEM198, FOXP4-AS1, AC026770.1, ENSG00000279900, BUB3, TSPAN14, ENSG00000272562, PFDN1, ENSG00000239602, TEDC2, KDELR2, ENSG00000235280, LARP7, RNASE4, AC129492.2, MTMR3, AC027290.1, GP5, VSTM2A, HECTD3, URGCP, MCCC2, ADCY1, NAGPA,
SLC9A4, AC100786.2, EIF3E, SSX2IP, TACSTD2, CCS, ENSG00000278913, SERPINB5, SYT13, GAPDHP54, DNALI1, TMEM126B, SOAT2, PSMA2, MLYCD, ENSG00000215878, NADK, ENSG00000218868, ENSG00000231996, RPL4P6, C11orf52, ENSG00000271573, CYCSP23, TSSK4, BMX,
ZNF598, RO60, TMPRSS9, ENSG00000159216, AC027451.1, ENSG00000278977, HOXC8, ZNF419, ENSG00000280217, ANKRD20A3P, MIR34C, ENSG00000279884, AL049536.1, LACTB2-AS1, TST, ENSG00000234509, ACTL10, AC020659.2, ENSG00000249363, RNA5SP21, TOB2, PTGES3, MYOCD, TMCC1, ALG1L2,
LINC00570, NEDD8-MDP1, IP6K1, ENSG00000250984, ZIC4, WFDC2, KCTD16, NT5DC4, NELL2, ADAMTS4, NOL4L-DT, MT-ND2, ENSG00000254111, GHSR, LOC107985020, ZNF783, CFTR-AS2, BCL2L2, ENSG00000259657, CSF1R, PDHA1P1, GYG2, GPR85, YPEL2, SRSF9,
TIMM10, KAT6A, ACAP3, MYCNUT, ENSG00000254590, PRELID2, IRAG1, AC097639.1, MIR600HG, ACTG2, ZEB1-AS1, NDST1, TBC1D10C, ENSG00000270598, ENSG00000254949, WDR45, DYNLT3, PRKAB1-AS1, NTSR1, ENSG00000261239, LINC02236, HMGB2, TULP1, ENSG00000198134, APOC2,
TUSC3, PSMD7-DT, AC073862.1, SP6, ENSG00000255522, MINDY3, NOX5, ENSG00000279128, SATB2-AS1, ENSG00000231310, RNF125, LIN52, FKBP8, ENSG00000251234, MEA1, CDC42, LRRK2, GDI1, IKBKG, CCDC148, VCF2, MORN2, CBLN3, RNU7-35P, ENSG00000248216,
UBAC1, BCO2, MIR9-1, ZBED3-AS1, ENSG00000231881, AC108681.1, ENSG00000267340, CRACDL, AC002398.2, PITX1-AS1, SPATA24, PPP3CC, LINC01273, C1QTNF1, ANXA6, METAP1D, ENSG00000260051, GREM1-AS1, COG1, SSH3, ENSG00000279781, PSD3, DERL2, ZSCAN22, TRAFD1,
ZNF135, AC121338.2, ZNF461, ENSG00000256343, HPS6, RNF144B, AL035420.3, BTBD10, NGRN, TENT5C, RFC1, LOC101927839, NDRG4, AC051619.6, XPOT, SFTPD, NHEJ1, ZNF273, RASGRP1, SLC35D3, LINC01623, ALG13, TSPAN5, PCDH10, ALDH5A1,
PSMB6, YPEL4, ENSG00000260156, HYAL2, ENSG00000230142, KIF21A, ENSG00000176912, MYBBP1A, ENSG00000275756, ENSG00000106540, RFX4, HS6ST1, AL121992.2, ENSG00000267314, LINC02731, KIR3DP1, ENSG00000262099, TXLNA, LNCTAM34A, SENP2, PLEKHM1, ENSG00000249773, HES1, AC115618.2, DCTPP1,
YWHAH, ENSG00000225807, OXGR1, NECTIN1-AS1, GSR, TEKT4, PIK3IP1, C3orf70, EXOSC10, LOC105377155, USHBP1, AEN, AC127496.4, KRTAP5-9, ENSG00000257953, ZNF593, TUSC1, DCST2, RPL23, MIR338, FMNL2, MPC2, TFCP2, STXBP5-AS1, XIAP,
HEATR5A, VPS33A, MREG, ENSG00000242162, AC243571.2, KRT18P42, ZNF789, FAM168B, RAB34, FRS2, ALDOC, GNAO1, ENSG00000279865, NAA16, PIN1, CENPV, ENSG00000280121, ECE1, ENSG00000226641, TENT4B, ENSG00000257402, PLK5, SLC6A6, USP53, MSI1,
SFXN5, MIR1296, ENSG00000255022, SRCAP, ENSG00000279073, PRSS51, ENSG00000213711, CPE, WSB1, RPS27L, AC008750.5, LAPTM5, TSLIG3B, ENSG00000253434, AC104985.1, ENSG00000257319, AL353708.3, DPP3, SP110, ENSG00000217624, SOD1P1, AC005046.1, TLE1-DT, CRPPA, ENSG00000248050,
KANK1, ENSG00000263934, DFFA, LATS1, MGA, LRRC8E, AC006441.3, YIPF6, IRF2BPL, RHOA, AC109460.1, BAG4, FUS, DPH5-DT, ZNG1A, ENSG00000229519, PITPNM2, KRTAP5-AS1, RNA5SP488, ENSG00000265028, LOC101928994, PIPOX, H2BC21, DPF1, Z82244.2,
ENSG00000214867, NEIL2, TAF3, SNORA51, ENSG00000245526, ENSG00000230337, BECN1, PPIL4, FBXL4, VAV3-AS1, ENSG00000256566, AL596188.1, AC115989.1, FLOT1, ATP6V1E2, NIM1K, MED17, RCHY1, ENSG00000224312, AHSA2P, AC019257.2, ENSG00000225530, CASZ1, PACC1, ENSG00000273137,
PDZK1IP1, ACAP1, PTPRR, LARGE2, RN7SL248P, AC245060.2, ENSG00000260678, ENSG00000230661, ENSG00000250587, RNF11, ZFHX3, RAB13, AC022167.1, CDK5RAP1, LINC01215, IFT140, CSTF3, AL109837.2, ENSG00000232549, SERPINB8, ENSG00000261884, RNU6-961P, BCLAF3, C12orf57, SLC38A6,
DCTN6-DT, NCR3LG1, LINC02069, PGBD4, CRIM1, BOK, ENSG00000248121, SOX21-AS1, TAF1B, ENSG00000227205, ENSG00000266978, DEUP1, RMRP, AC069234.3, DET1, MRPS34, AC083880.1, CTRB1, MTCO1P54, LINC00682, OPA3, PLEKHA8, MRPL12, ENSG00000203804, MYL6,
VOPP1, ENSG00000214045, AIMP2, ENSG00000273049, MIR4500HG, AC093072.1, GRAMD2B, TBC1D13, PRSS3P1, MT1F, CCR1, ENSG00000177173, ENSG00000151611, KIAA0040, AFTPH, PRPS1, SLC25A29, SLC9A5, CCDC144NL, KCTD13, RSPRY1, DYRK3, SSRP1, RPS21, COX15,
CSNK1D, FAM229B, MAB21L4, TRIO, EML2, SLC38A2, DGUOK, ENSG00000273004, MPPE1, MAFTRR, H3C13, NRIP3, C1R, PEX13, PPAN-P2RY11, PDE7B, PALB2, DENND2D, ENSG00000254447, ENSG00000255508, CATIP, LOC105371508, HNRNPH3, AL135908.1, VMA21,
NPC2, MAGI1, PTPN14, TMEM129, ATP1B2, KCNC3, DAGLB, ENSG00000275613, PDE1B, ENSG00000263312, ANKRD13A, LINC01266, ENSG00000279086, CDR2, ZNF12, SUB1, AL138895.1, ERGIC1, HEYL, ENSG00000255115, PRKCE, TAFA4, ENSG00000267227, AC012531.1, SLC30A2,
ARNT, AL590666.3, EEIG2, DLC1, GPCPD1, PHETA1, ENSG00000279568, WNT10B, MMP24, RUFY1-AS1, MAP1LC3A, PGM5P2, MIR2115, SCGB1C2, ENSG00000249860, ARHGEF28, HSPA2-AS1, ENSG00000280355, SCN4B, NACA4P, IGBP1, FAM181B, ENSG00000213279, WDPCP, ENSG00000244649,
ZNF527, ALAS1, LRRC43, IL6, GSAP, MYL5, COMMD6, ENSG00000225293, ZFP3, RUMY2, DMBT1L1, GPR149, SUPT7L, CACNA2D2, DAXX, CSTF1, MIR3928, ENSG00000258754, ENSG00000228201, GMCL2, WDR26, ENSG00000246982, CCAR1, ENSG00000260572, AC005786.2,
LINC02323, ENSG00000236090, FITM2, HLX, NEMP2-DT, CD55, ENSG00000253428, HNRNPA3, MIR6877, ZAR1L, FCGR2A, ENSG00000235237, ENSG00000241990, ENSG00000181222, POM121, APOBEC3D, MTCO2P34, ZFP2, AC068790.6, ENSG00000197376, ATP6V0A4, UBAP1L, KIAA1755, ZNF638, RPS11P5,
IGFBP7, ENSG00000276958, ENSG00000259235, AL596094.1, TLDC2, CMTM7, INF2, CORO1A, AC092143.2, MRPL11, ZBTB26, IFITM2, SNORA80D, ENSG00000232202, IER2, ENSG00000273331, MIR3660, CMTM5, STIM2, ABCA11P, VRTN, ENSG00000225760, HCN1, ENSG00000280417, BRWD3,
FTCD-AS1, SLC41A2, ENSG00000259910, UBE2O, POM121C, ARF5, AL117190.2, DBT, PAK2, PSMG2, IGLV1-51, ELP3, SPN, FAM47E-STBD1, ENSG00000220347, BBS4, APMAP, KPNB1-DT, SLC66A1, CCDC110, MAZ, AMOT, JMJD4P1, RAB7A, KRT6A,
P2RY6, SMTNL2, SMYD4, LOC284798, STRADB, RPL24, MYH10, FRG1HP, LINC00642, ENSG00000258120, CCDC6, VLDLR, AC006460.1, AL118558.4, ZNF121, GSTA4, ARGLU1, C11orf86, ZFAND3, DTX3L, KPNB1, CARD8-AS1, C20orf173, TEX26-AS2, MAK,
ENSG00000234025, STXBP4, SARAF, AC082651.4, TNPO1, ACOT12, DHRS2, GSE1, SENP7, ATP1B1, MIR1343, ENSG00000254854, AC011912.1, HOOK2, DISP2, HARBI1, NDUFS5, IL6ST, LRIG3, PTX3, RNU6-993P, ENSG00000219666, RMP64, FCN2, LOC124900268,
LINC01214, ENSG00000235159, RNF128, ENSG00000257135, CCDC121, SP4, ENSG00000267676, CFAP45, SLIRP-OT1, KCNG3, MTFR1, AC012306.2, CMBL, MIR933, CDKL3, TMED4, ADRA1D, ENSG00000248118, TNNI1, ENSG00000264216, ENSG00000228933, THEMIS2, TRIB2, P3H1, PARAIL,
COL6A2, SNORD115-32, CSNK1G2-AS1, ENSG00000215199, NOL9, TOP3B, TRAPPC2L, RNU1-109P, RNU6-304P, RAB35-AS1, GAS1, PPAT, ENSG00000241946, ENSG00000231808, EEA1, ENSG00000267827, KLHL17, ADAT2, ENSG00000280303, TOE1, ENSG00000256966, AL713866.1, ENSG00000273066, ENSG00000259280, GAS2L1,
ENSG00000225238, TUBB, AC019131.1, SAP30, SLC52A3, MAP6, LOC124902752, GLCE, KRT18P39, MIPEP, ENSG00000280132, BSG, ZNF383, TRIM36, AC009093.4, PARVA, TMTC4, ENSG00000255104, DTWD2, ENSG00000204894, ENSG00000133808, WEE2-AS1, ENSG00000214823, HM13-IT1, ENSG00000233656,
AC022211.1, ENSG00000274265, ENSG00000227775, STAT1, AP006621.4, BBX, ENSG00000213721, HMCN2, EID1, AL691482.3, GPR183, NOD2, LINC00473, CCDC32, NR3C2, RNFT2, RNF130, TIFAB, LMF1, SNCA, AC017002.1, AC006482.1, EIF4EBP2, SRSF1, INPP4A,
NXF3, PRKCA, ENSG00000256030, ENSG00000232722, EAF2, TP53, C2CD5, SLC43A1, CIRBP, EPS15-AS1, ENSG00000221031, TMPO-AS1, NR4A1AS, MIR129-2, RFFL, RAD51AP1, MTND4P24, MIR203A, RDH8, RNF224, SKA2, AFAP1L2, DDX60, RAD9A, LSMEM2,
MILR1, ENSG00000249485, ALMS1, ZSCAN20, AC008147.1, CDA, PTRH1, LAG3, FLT4, MRGPRX2, ZNF326, SRGAP1, TTLL10-AS1, PELP1-DT, EEF1G, XAGE2, ARFGEF1-DT, ABCE1, IGFBP7-AS1, CBLN2, THBS3, SPAG1, PHF8, AC005324.5, ENSG00000272639,
CYP21A2, ENSG00000248409, ENSG00000279988, ENSG00000213683, AC002368.1, MTND6P4, ENSG00000174977, PTPRU, LCN12, ENSG00000214820, COA6-AS1, ETHE1, ENSG00000276214, RPL12, SERPINE2, ENSG00000224620, AP5Z1, PKD1P6, LY6D, RNU7-38P, ENSG00000223908, DAP, SPEN, ANKIB1, EIF4G3,
RNF157-AS1, SNORA13, THAP1, RDM1P5, CYP27A1, ZNF579, BEGAIN, MIR661, GPR132, MIR4515, LOC107986277, PROS1, CPEB1, EWSR1, UXT-AS1, GNGT1, ATP11A, PTCD3, NUP188, IRF2-DT, RIPK1, ENSG00000254105, MRAP2, FAM225B, OAZ1,
PODXL2, LINC00629, FGF18, MIR4512, ZNF285, SCN9A, AP001469.1, TMEM14C, ELP5, ENSG00000279369, LOC102723701, ENSG00000280414, MIR6857, AC005736.2, RC3H1, RANBP1, ZNF554, PRICKLE2, ZNF586, MIR181C, AC145423.2, ENSG00000258101, RNU6-586P, AP000911.1, ZNF232,
RNU2-17P, IFT27, ENSG00000271581, SKA1, ARL5B, METTL21A, AL391095.2, LINC01227, VPS51P5, LOC105372480, CFAP298-TCP10L, ENSG00000262352, CSDC2, LOC101927557, VAMP7, DDX3X, Vault-3, ENSG00000239500, ACO1, PARP16, ADAMTS7, DAPK2-AS1, MIR486-1, CPLX3, LINC02148
